protein insertion into plasma membrane
Sus scrofa, Gene Ontology annotations

The process that results in the incorporation of a protein into a plasma membrane. Incorporation in this context means having some part or covalently attached group that is inserted into the the hydrophobic region of one or both bilayers.

Identifier: GO:0098737
Parent terms: is a protein insertion into membrane
Aspect: biological process
Evidence codes: IBA biological aspect of ancestor

Genes annotated directly (2):
- LOC100738720 (myelin and lymphocyte protein): involved in, IBA
- MAL (mal, T cell differentiation protein): involved in, IBA
